# Fanconi anemia complementation group R

Organism: Mus musculus
Source: Alliance of Genome Resources disease annotations
Evidence codes: IEA electronic annotation

A Fanconi anemia that has material basis in heterozygous mutation in the RAD51 gene on chromosome 15q15.

Associated genes (1):
- Rad51 (RAD51 recombinase): implicated via orthology, IEA based on RAD51 (Hsa)

Identifier: DOID:0111090
Synonyms: Fanconi anemia of complementation group R; FANCR
Parent terms: is a autosomal dominant disease; is a Fanconi anemia
